Organism: Escherichia coli K-12
Source: Gene Ontology annotations
Aspect: biological process
Evidence codes: EXP inferred from experiment; IBA biological aspect of ancestor; IDA direct assay; IEA electronic annotation; IMP mutant phenotype; NAS non-traceable author statement

Genes annotated directly (7):
- livH: acts upstream of or within, IMP PMID:323236 | involved in, NAS PMID:2195019
- livG: acts upstream of or within, IDA PMID:14702302 | involved in, NAS PMID:2195019
- livM: acts upstream of or within, IDA PMID:14702302 | involved in, NAS PMID:2195019; IBA
- livF: acts upstream of or within, IDA PMID:14702302 | involved in, NAS PMID:2195019; IEA
- livK (L-leucine/L-phenylalanine ABC transporter periplasmic binding protein): involved in, NAS PMID:2195019
- livJ: acts upstream of or within, EXP PMID:2195019 | involved in, NAS PMID:2195019
- brnQ: acts upstream of or within, IMP PMID:4590465 | involved in, IEA

Complexes and other annotated entities (2):
- Branched chain amino acid, leucine-specific ABC transporter complex: involved in, NAS PMID:2195019
- Branched chain amino acid ABC transporter complex: involved in, NAS PMID:2195019

Further genes annotated to more specific terms (4):
- leuE (leucine exporter)
- ygaH (L-valine exporter, YgaH component)
- ygaZ (L-valine exporter, YgaZ component)
- yjeH

GO term: branched-chain amino acid transport
The directed movement of branched-chain amino acids into, out of or within a cell, or between cells, by means of some agent such as a transporter or pore. Branched-chain amino acids are amino acids with a branched carbon skeleton without rings.
Identifier: GO:0015803
Synonyms: branched-chain aliphatic amino acid transport; branched-chain amino-acid anion transport
Parent terms: is a carboxylic acid transport; is a nitrogen compound transport
Child terms with annotated genes: isoleucine transport (8); L-leucine transport (6); valine transport (10)
